Organism: Homo sapiens
Source: Harmonizome dataset TargetScan Predicted Nonconserved microRNA Targets
Set type: microRNA
Association: target gene-microRNA associations predicted using nonconserved miRNA seed sequences
Measurement: association by computational motif search

Genes (564):
ZDBF2, HPX, ZNF493, SMARCC1, KRTAP4-3, OLFML3, LHFPL6, MTHFD2L, RRP15, CCDC190, SEPTIN9, DCAF7, GOLGA4, HMGB2, HEPN1, ANP32E, TRAF3IP3, RIT2, ZSCAN32, AGA, USP45, ZFC3H1, LARP7, LUM, NF1,
LRRC37B, TLK1, MPHOSPH8, H2BC12, CDSN, ZNF257, CCR2, MAPK1, L1TD1, IRAG1, ZNF630, GPR20, PDIK1L, LOC391322, B4GALNT1, GABRG1, RHEX, CD84, IDE, ZBTB14, TTC38, ERCC1, DEPP1, LINC01205, KIAA0232,
MAGI1, EREG, IFIT5, CST9, ABRA, CSNK2A1, ZNF260, HAP1, NBPF3, LCK, DDX21, JMY, MBNL1, BBS12, HSPD1, TMEM185A, GNA12, PLEK2, RAB11FIP2, GABARAPL2, MAB21L3, SUB1, KIF4A, AQP9, H4C13,
PIK3CG, ERICH3, NOS3, ZNF676, PPP2R5A, TRIM28, SAMD12, ADAM9, SLC39A3, ACADS, RSBN1L, NETO1, NRXN3, GSTM5, AADACL3, PLA2G2D, GPR137B, LCORL, EMILIN3, FAM156A, FAM156B, FANCD2, EIF5, AVPR1A, HOXA4,
PUS10, DCDC2B, PATE4, TAP2, NTRK2, VSIG1, HERC3, KIF2C, DEFB129, NDUFS2, PSTPIP2, ZNF511, TFDP2, TNFSF12-TNFSF13, TNFSF13, MPIG6B, LOX, ZNF20, MED27, CARD14, COX6C, ZNF500, GOLGA7, ENPEP, ZNF649,
RUFY2, LMNB1, NELL2, TMEM217, PLPP7, RNF186, MRPS18A, KLHL17, ALOXE3, ZBTB21, SDR39U1, AKNA, C18orf63, DERL2, NSD2, HSPBAP1, NR2F6, CHRNB4, PRRX1, NID1, RGS4, UBA6, COL3A1, CCDC144A, EEF2KMT,
TSC1, NRG4, FBXO21, TM6SF1, CSF1, TMPRSS11E, ABCC12, SLC5A5, LGALS8, NXPH3, MAD1L1, DSTYK, KCNAB2, NF2, DYNC1I1, RREB1, ZNF572, HSPA13, B3GNT7, OR2C3, QRSL1, OSBPL7, AMOTL2, BHMT2, HOXB13,
ATP5F1C, SNAP25, GRIP2, UAP1L1, DIMT1, BCCIP, CYP1B1, SCAMP4, KIAA0753, SEL1L3, MAP4K4, BORA, CABP4, TRIM9, CCDC86, ELOVL1, GLYAT, RPP38-DT, ACAD8, CD3E, CASZ1, PLPP3, NRCAM, FBXO5, TOR1AIP1,
HNRNPLL, ENTPD4, TCF21, UBQLN4, FOXK2, UBIAD1, PTGDR, CPED1, CFAP184, ZNF706, S100B, CACFD1, CLDN4, RNF213, PHF21B, NAT9, ARID5B, ZNF775, SLC6A2, SERF2, CYRIB, KPRP, FUS, KLHL18, TXNDC5,
CPD, NAV3, ADGRL1, HNRNPK, CILP, PPARD, HHLA1, AQP10, MYBL1, RARRES1, KLK3, TMPRSS11A, IFNA17, ERVMER34-1, CNGB1, HECTD2, CD72, SLC25A21, JUP, FOXD4, COQ4, NAV1, CLDN16, ING1, UFD1,
KLHL12, ADRB2, CDK17, SPATA31D4, FAM86C1P, USP3, ACO1, ZHX3, COG5, XRCC5, ARHGAP32, KNCN, ASXL1, SLC25A47, HMGN4, USP51, KSR1, SPATA31D3, PANK3, RBM4, HSD11B1, DISC1, PTPRS, XPO4, FOXD4L1,
COL22A1, ZNF559-ZNF177, HLA-DOA, IPO11, TSPAN6, PPP4C, ZNF177, HABP4, VWA5A, TAFA4, VPS37A, ZBTB6, GEN1, ANKRD26, PSMD10, LRP1B, FBN2, LDB2, FOXD4L4, ZC4H2, C15orf62, EEIG1, SOCS2, FOXD4L5, TMPRSS15,
FAM86B1, FOXD4L6, YPEL5, LAMA5, ARHGEF33, RPP30, AIF1L, RD3, ARNT, LCMT1, BAGE5, BAGE4, RAB3D, POLD3, FOXD4L3, HACD1, GCSAM, CDCA8, MMP7, EME1, RTN4IP1, CAMK2N2, NCAPH, IPPK, SMARCC2,
GLT1D1, TEX35, SNHG28, NFKBIE, CBLL2, CD36, ADH6, METTL8, NOX4, CCDC22, HAS2, FBXL5, TM2D2, SPIRE1, SPTBN2, TTC24, MACROH2A2, LYRM2, TMEM237, HNRNPH3, LOC100129636, NDUFC1, ZNF396, GSE1, TMEM26,
TRIM73, KIF1B, SIT1, RUNDC1, FGF14, MRFAP1L1, DMBT1, FCF1, SLC38A12, CERS5, STARD7, TMEM108, RPS6KC1, ADM5, C1orf216, ZC3H14, FAM110A, AOC2, B3GNT6, USP42, ZPBP2, HPS6, TRAF3IP2, GSTM2, LRRC25,
LPCAT1, LELP1, OLIG1, ERLIN2, RAB3B, TRIM74, CROCC, GAN, MAT1A, KCNC4, BAGE2, BAGE3, ZNF532, FSD1L, PCDHGA10, CYBC1, DVL3, HEYL, ARF3, TMEM158, CARINH, DNALI1, PCDHGB6, PCDHGB5, PCDHGB4,
PCDHGA9, PCDHGB2, CHMP3, FAABTP, LRRC27, TRHDE, ASB13, APOBEC4, PCDHGB1, CMTM4, RNF103-CHMP3, GCNT3, PCDHGB7, PCDHGA8, PCDHGC5, ELF1, ZZEF1, PCDHGA5, EZH1, MAGOHB, PCDHGA7, PCDHGA6, PCDHGA11, PCDHGA12, PCDHGA1,
PCDHGA3, PCDHGA2, PCDHGC4, NOXO1, TP63, KLHDC10, PCDHGB3, HCFC2, PCDHGA4, ALDH3B2, EFR3A, ABHD16A, PCDHGC3, RBM27, CELF4, RAB5A, EPG5, YTHDF3, MUC17, CDCA7, AP5B1, MVB12B, KRR1, PPM1D, PDPR,
RAB6B, TRIM39, ARL8B, GIPC3, DOK3, LENG8, HPS1, PFKM, CHN2, MMRN2, PSMF1, DHTKD1, ZNF611, SLC5A1, PSME3IP1, C4orf46, GXYLT1, PEX3, CHAD, ASCC1, VOPP1, TTLL5, SCAND3, SLC4A10, SRP19,
CNTNAP2, PMP2, SEC24D, NHERF1, DTWD1, MANEAL, TNRC6C, CCSER1, MFAP5, MCM10, NLRP3, NPC1L1, NPAP1, SGCD, HUWE1, LINC01587, H1-0, TCEAL2, CD1D, HIC2, NDUFB4, DTNA, PPP1R9B, ATP2B4, ITM2C,
USH1G, ANKRD34A, WDR47, KLHL5, RNPC3, TNFRSF1B, AMD1, OOSP2, ATP6V0D1, TANC2, MTMR9, TSSK6, CEP170B, UQCC3, PHACTR2, PLCB4, HILPDA, ZKSCAN2, STMN3, OCSTAMP, NT5C1B, HNRNPA0, C12orf71, SHISA5, TNS4,
CASQ1, KCNJ1, MYL6B, ATPAF1, PABIR3, RGS1, DUSP1, TOR1A, ANKS6, SEC24A, SLC2A1, CRISP3, MMP10, PGM5, WEE2, GTF3C1, MYO6, POU3F2, PDCD2, DNMBP, POLE3, OPRK1, TM9SF1, RSAD2, NSD3,
GLE1, HTR1D, ADIPOQ, DENND11, PAPSS2, JCHAIN, GAPT, RAB5B, ANK3, HS2ST1, LCE1E, OBI1, ALDH7A1, SPTBN1

Set: hsa-miR-3928
Link: http://www.targetscan.org/cgi-bin/targetscan/vert_70/targetscan.cgi?mirg=hsa-miR-3928
